Relations of Homo sapiens NUDT8 in curated interaction databases, through Pathway Commons

NUDT8 interacts with CCDC69 (BioGRID) [PMID 28514442, 33961781]; CDRT15 (IntAct/BioGRID) [PMID 26186194, 28514442, 33961781]; COQ8A (IntAct/BioGRID) [PMID 32707033]; COX8A (BioGRID) [PMID 34079125]; DNAJC8 (BioGRID) [PMID 33961781]; HSPD1 (IntAct/BioGRID) [PMID 29568061]; KRT75 (BioGRID) [PMID 33961781]; KRT86 (BioGRID) [PMID 33961781]; KRTAP13-2 (BioGRID) [PMID 33961781]; LINC02872 (BioGRID) [PMID 33961781]; MEI1 (BioGRID) [PMID 33961781]; MMAB (BioGRID) [PMID 33961781]; MRPL51 (BioGRID) [PMID 33961781]; NIT1 (BioGRID) [PMID 27499296]; NPPA (IntAct/BioGRID) [PMID 28514442, 33961781]; ODAPH (IntAct/BioGRID) [PMID 28514442, 33961781]; PMPCA (IntAct/BioGRID) [PMID 28514442, 32877691, 33961781]; SOST (BioGRID) [PMID 33961781]; SPATA20 (BioGRID) [PMID 27499296]; SPINK2 (IntAct/BioGRID) [PMID 28514442, 33961781]; UQCRFS1 (BioGRID) [PMID 33961781].